# Hydro-lyases (HLYA)

Organism: Drosophila melanogaster
Source: FlyBase gene groups

Carbonic anhydrases (CA) (16):
CAH9 CAH8 CARPA CAH5 CAH3 CAH4 CAH1 CAH2 CAH16 CARPB CAH15 CAH13 CAH14 CAH6 CAHbeta CAH7

Aconitases (ACO) (4):
mAcon1 Irp-1B mAcon2 Irp-1A

Enoyl-coa hydratases (ECH) (7):
Mtpalpha, CG6984, Echs1, Hacd1, Mfe2, HIPP1, Hacd2

Fumarate hydratases (FH) (4):
Fum1 Fum2 Fum3 Fum4

Unclassified hydro-lyases (HLYA-U) (12):
- CG11134 (uncharacterized protein)
- Pbgs (Porphobilinogen synthase)
- CG2794 (uncharacterized protein)
- Pcd (pterin-4a-carbinolamine dehydratase)
- Uros2 (Uroporphyrinogen III synthase 2)
- Eno (Enolase)
- CG8778 (uncharacterized protein)
- Uros1 (Uroporphyrinogen III synthase 1)
- CG14881 (uncharacterized protein)
- Cbs (Cystathionine beta-synthase)
- Naxd (NAD(P)HX dehydratase)
- Gmd (GDP-mannose 4,6-dehydratase)

Identifier: FBgg0000873
Parent terms: subgroup of Carbon-oxygen lyases (COLYA)
Child terms with annotated genes: Carbonic anhydrases (CA) (16); Aconitases (ACO) (4); Enoyl-coa hydratases (ECH) (7); Fumarate hydratases (FH) (4); Unclassified hydro-lyases (HLYA-U) (12)
